# seam cell fusion variant WBPhenotype:0000166

Organism: Caenorhabditis elegans
Source: WormEnrichr library Phenotypes WormBase 2018
Set type: genes associated with a phenotype

Genes (18):
- acn-1 (Inactive angiotensin-converting enzyme-related protein)
- ceh-16 (Homeobox protein engrailed-like ceh-16)
- cuti-1 (Protein cuti-1)
- cye-1 (G1/S-specific cyclin-E)
- eff-1 (Protein kinase domain-containing protein)
- egl-18 (Putative transcription factor egl-18)
- elt-1 (GATA-type domain-containing protein;Transcription factor elt-1)
- ipla-1 (Intracellular phospholipase A1)
- kin-20 (Casein kinase I isoform delta)
- pnk-4 (4'-phosphopantetheine phosphatase)
- pst-1 (Adenosine 3'-phospho 5'-phosphosulfate transporter 1)
- puf-9 (PUM-HD domain-containing protein)
- pup-2 (PAP-associated domain-containing protein)
- rack-1 (Small ribosomal subunit protein RACK1)
- ref-1 (Regulator of fusion ref-1)
- sea-2 (Signal element on autosome protein 2)
- tim-1 (Protein timeless homolog)
- xpo-1 (Exportin-1 C-terminal domain-containing protein;Importin N-terminal domain-containing protein)
